GO term: prospore membrane
Species: Schizosaccharomyces pombe
Database: Gene Ontology annotations
Description: The prospore membrane is a double-membraned structure that extends from the cytoplasmic face of the spindle pole bodies to encompass the spindle pole bodies and the four nuclear lobes that are formed during meiosis. It helps isolate the meiotic nuclei from the cytoplasm during spore formation and serves as a foundation for the formation of the spore walls. An example of this component is found in Schizosaccharomyces pombe.
Identifier: GO:0005628
Synonyms: ascospore-type prospore membrane; FSM
Parent terms: is a membrane; part of ascospore-type prospore
Child terms with annotated genes: prospore membrane leading edge (3); prospore membrane spindle pole body attachment site (3)
Aspect: cellular component
Evidence codes: HDA high-throughput direct assay; IDA direct assay; IEA electronic annotation; ISO sequence orthology; ISS sequence or structural similarity

Genes annotated directly (36):
- pdr16 (sec14 family protein): is active in, IDA (existence overlaps meiotic cell cycle phase) PMID:21832151
- csn3 (COP9/signalosome complex subunit Csn3): is active in, HDA PMID:16823372
- dma1 (mitotic spindle checkpoint ubiquitin ligase Dma1): is active in, IDA (existence overlaps meiosis II cell cycle phase) PMID:20826461
- sec1 (SNARE-binding protein Sec1): is active in, IDA (existence overlaps meiotic cell cycle phase) PMID:21832151
- bgs2 (spore wall 1,3-beta-glucan synthase catalytic subunit Bgs2): is active in, IDA PMID:10922478; IDA PMID:11069657 | located in, IEA
- cmk2 (MAPK-activated protein kinase Cmk2): is active in, IDA PMID:12589433
- mfc1 (transporter mfc1): is active in, IDA (existence overlaps meiosis II cell cycle phase) PMID:21828039
- mok13 (cell wall alpha-1,3-glucan synthase Mok13): is active in, IDA PMID:16420355
- mug65 (spore wall assembly protein): is active in, ISO
- sst4 (ESCRT 0 complex subunit sst4): is active in, IDA PMID:17951524
- nhe1 (plasma membrane/prospore membrane sodium ion/proton antiporter Nhe1/Sod2): is active in, IDA (existence overlaps meiotic cell cycle phase) PMID:21832151
- meu10 (GPI-anchored protein Meu10): is active in, IDA PMID:20410137
- sec2 (guanyl-nucleotide exchange factor Sec2): is active in, IDA PMID:27630265
- act1 (actin): is active in, IDA (existence overlaps meiosis II cell cycle phase) PMID:17202724
- ypt2 (GTPase Ypt2): is active in, IDA (existence overlaps meiosis II cell cycle phase) PMID:27630265
- sec9 (protein transport protein): is active in, IDA (existence overlaps meiotic cell cycle phase) PMID:21832151
- ctr6 (Cu transporter Ctr6): is active in, IDA (existence overlaps meiotic metaphase II) PMID:24569997; IDA PMID:28572514
- mcp4 (protein Mcp4/Mug101): is active in, IDA PMID:17435009
- psy1 (plasma membrane SNARE Psy1): is active in, IDA PMID:11739793; IDA PMID:19202289; IDA (existence overlaps meiosis II cell cycle phase) PMID:21832151; IDA PMID:22174761; 2 more | located in, IEA
- cam2 (myosin I light chain Cam2): is active in, IDA (existence overlaps meiosis II cell cycle phase) PMID:17202724 | located in, IEA
- meu14 (sporulation specific PIL domain protein Meu14): located in, IEA
- npg1 (GTPase regulator): is active in, IDA (existence overlaps meiotic anaphase II) PMID:25146394
- vps5 (retromer complex subunit Vps5): is active in, IDA PMID:15189449
- gas4 (1,3-beta-glucanosyltransferase Gas4): is active in, IDA PMID:18410286
- myo1 (myosin I myo1): is active in, IDA (existence overlaps meiosis II cell cycle phase) PMID:17202724
- mug27 (protein kinase Mug27/Slk1): is active in, IDA PMID:18397994; IDA (existence overlaps meiotic anaphase II) PMID:18411246
- hse1 (ESCRT-0 subunit protein HSE1): is active in, IDA PMID:17951524
- syb1 (synaptobrevin family receptor): is active in, IDA (existence overlaps meiosis II cell cycle phase) PMID:23709180
- vps17 (retromer complex subunit Vps17): is active in, IDA PMID:15189449
- meu17 (glucan-alpha-1,4-glucosidase): is active in, HDA PMID:16823372
- mug28 (RNA-binding protein Mug28, implicated in mRNA processing): is active in, IDA (existence overlaps meiotic anaphase I) PMID:20410137; IDA (existence overlaps meiotic telophase I) PMID:20410137; IDA (existence overlaps meiotic prophase II) PMID:20410137; IDA (existence overlaps meiotic metaphase II) PMID:20410137; 1 more
- spo3 (sporulation protein Spo3): is active in, IDA PMID:25146394 | located in, IEA
- mok12 (spore wall alpha-1,3-glucan synthase Mok12): is active in, IDA PMID:16420355
- ypt3 (Rab11 family GTPase Ypt3): is active in, IDA (existence overlaps meiotic metaphase II) PMID:27630265
- mug56 (spore wall assembly protein): located in, ISS; IEA
- spo20 (phosphatidylinositol/phosphatidylcholine transfer protein Spo20): is active in, IDA PMID:11294895 | located in, IEA
